Organism: Sus scrofa
Source: Gene Ontology annotations
Aspect: biological process
Evidence codes: IBA biological aspect of ancestor; IEA electronic annotation

Genes annotated directly (2):
- STPG1 (sperm tail PG-rich repeat containing 1): involved in, IBA; IEA
- ATF2 (activating transcription factor 2): involved in, IEA

Further genes annotated to more specific terms (4):
BLOC1S2, BNIP3, RHOT2, VDAC2

GO term: positive regulation of mitochondrial membrane permeability involved in apoptotic process
Any positive regulation of mitochondrial membrane permeability that is involved in apoptotic process.
Identifier: GO:1902110
Synonyms: positive regulation of mitochondrial membrane permeability involved in apoptotic cell death; positive regulation of mitochondrial membrane permeability involved in apoptotic programmed cell death; positive regulation of mitochondrial membrane permeability involved in programmed cell death by apoptosis; positive regulation of transport across mitochondrial membrane involved in apoptotic cell death; positive regulation of transport across mitochondrial membrane involved in apoptotic process; positive regulation of transport across mitochondrial membrane involved in apoptotic programmed cell death
Parent terms: is a regulation of mitochondrial membrane permeability involved in apoptotic process; is a mitochondrial outer membrane permeabilization involved in programmed cell death
Child terms with annotated genes: mitochondrial outer membrane permeabilization (4)
